TG(18:1(9Z)/18:4(6Z,9Z,12Z,15Z)/18:2(9Z,12Z))
Homo sapiens, Harmonizome dataset HMDB Metabolites of Enzymes

Link: http://www.hmdb.ca/metabolites/HMDB50186
Set type: metabolite
Association: protein-metabolite associations by manual literature curation
Measurement: association by literature curation

Genes (34):
APOA1 APOA4 APOA5 APOB APOC3 APOE CD36 CEL CES1 CETP CPT1A CPT1B CPT2 DGAT1 DGAT2 LIPA LIPC LIPE LIPF LIPG LPL MGLL MOGAT1 MOGAT2 MOGAT3
MTTP P4HB PLB1 PNLIP PNLIPRP1 PNLIPRP2 PNPLA3 PNPLA4 SLC27A1
